Duane retraction syndrome
Homo sapiens, GenCC gene-disease validity submissions

Identifier: MONDO:0007473

Genes (3):
- CHN1 (chimerin 1): supportive (autosomal dominant, Orphanet) PMID:18653847
- MAFB (MAF bZIP transcription factor B): supportive (autosomal dominant, Orphanet) PMID:27181683
- SALL4 (spalt like transcription factor 4): supportive (autosomal dominant, Orphanet) PMID:23687435
